rfc3
Homo sapiens, Harmonizome dataset GeneRIF Biological Term Annotations

replication factor C (activator 1) 3, 38kDa. The elongation of primed DNA templates by DNA polymerase delta and DNA polymerase epsilon requires the accessory proteins proliferating cell nuclear antigen (PCNA) and replication factor C (RFC). RFC, also named activator 1, is a protein complex consisting of five distinct subunits of 140, 40, 38, 37, and 36 kDa. This gene encodes the 38 kDa subunit. This subunit is essential for the interaction between the 140 kDa subunit and the core complex that consists of the 36, 37, and 40 kDa subunits. Alternatively spliced transcript variants encoding distinct isoforms have been described. [provided by RefSeq, Jul 2008] (NCBI Entrez Gene Database, 5983)

Set type: biological term
Association: gene-biological term associations from literature-supported statements describing functions of genes
Measurement: association by literature curation

Genes (2):
- RFC3 (replication factor C subunit 3)
- RXRA (retinoid X receptor alpha)
